negative regulation of antigen processing and presentation of peptide antigen via MHC class II
Rattus norvegicus, Gene Ontology annotations

Any process that stops, prevents, or reduces the frequency, rate, or extent of antigen processing and presentation of peptide antigen via MHC class II.

Identifier: GO:0002587
Synonyms: down regulation of antigen processing and presentation of peptide antigen via MHC class II; down-regulation of antigen processing and presentation of peptide antigen via MHC class II; downregulation of antigen processing and presentation of peptide antigen via MHC class II; negative regulation of peptide antigen processing and presentation via MHC class II
Parent terms: is a negative regulation of antigen processing and presentation of peptide or polysaccharide antigen via MHC class II; is a negative regulation of antigen processing and presentation of peptide antigen; is a regulation of antigen processing and presentation of peptide antigen via MHC class II
Regulates: negatively regulates antigen processing and presentation of peptide antigen via MHC class II
Aspect: biological process
Evidence codes: IEA electronic annotation; ISO sequence orthology

Genes annotated directly (2):
- RT1-DOa (RT1 class II, locus DOa): involved in, IEA; ISO
- RT1-DOb (RT1 class II, locus DOb): involved in, ISO
